# GO0035612 ap 2 adaptor complex binding

Organism: Mus musculus
Source: miEAA, miRWalk GO mature

microRNAs (6):
mmu-miR-124-3p, mmu-miR-136-5p, mmu-miR-17-5p, mmu-miR-297a-5p, mmu-miR-541-5p, mmu-miR-7b-5p
